DLX1 (distal-less homeobox 1) (part 1 of 2)
Homo sapiens, GTRD 20.06

Method: at least one ChIP-seq meta-cluster of the factor in the promoter, -1000 to +100 bp from the transcription start site

Bound genes (4418):
AAAS AAK1 AAMP AAR2 AARS1 AARS2 AARSD1 AATF ABCA11P ABCB8 ABCC5 ABCF1 ABCF3 ABHD10 ABHD12 ABHD13 ABHD14A-ACY1 ABHD14B ABHD16A ABI1 ABLIM2 ABRACL ABRAXAS1 ABT1 AC002310.2
AC002310.4 AC002470.1 AC004156.1 AC004771.3 AC004771.4 AC004839.2 AC004895.1 AC004908.2 AC007029.1 AC007663.3 AC007881.3 AC007950.2 AC007952.4 AC008686.1 AC008875.1 AC009097.2 AC009133.4 AC009403.2 AC009961.1 AC010271.2 AC010319.3 AC010336.1 AC010654.1 AC010761.6 AC010976.1
AC011445.2 AC013726.1 AC015802.4 AC015849.2 AC016257.1 AC016738.1 AC016773.1 AC017083.1 AC020765.2 AC021188.1 AC022509.4 AC024651.2 AC026191.1 AC026471.1 AC027644.3 AC051619.8 AC053503.5 AC064836.3 AC069185.1 AC073263.2 AC073314.1 AC073842.2 AC074032.1 AC083843.2 AC083880.1
AC084082.1 AC084117.1 AC084824.4 AC087612.1 AC087752.3 AC090527.3 AC090970.2 AC091820.2 AC092675.1 AC092944.1 AC097534.1 AC097639.1 AC100861.2 AC104662.2 AC106028.4 AC110285.6 AC110769.2 AC114730.1 AC114956.1 AC121338.2 AC121757.1 AC125611.3 AC130343.2 AC132872.1 AC135050.5
AC135279.4 AC138207.4 AC142472.1 AC145285.3 AC231533.1 AC242426.2 AC242426.3 AC243654.3 AC244250.1 AC245014.3 AC245052.1 ACAA1 ACAD10 ACAD8 ACAD9 ACADM ACAT2 ACER2 ACIN1 ACLY ACOT2 ACOX3 ACP2 ACTB ACTL6A
ACTMAP ACTR10 ACTR3 ACTR6 ACY1 ACYP1 ADAM9 ADAMTS7P4 ADAMTSL5 ADARB1 ADCY6 ADGRE5 ADGRF3 ADGRL1-AS1 ADIPOR2 ADIRF ADK ADM ADPGK ADPGK-AS1 ADRB1 AEN AF111167.1 AF129075.2 AFAP1L2
AFF1 AFG2B AFMID AFTPH AGAP2-AS1 AGGF1 AGPAT1 AGPAT4 AGPAT5 AGR2 AHCTF1 AHCY AIFM1 AIMP2 AIP AIRIM AKAP13 AKAP3 AKAP9 AKIRIN2 AKR1C3 AKTIP AL020997.2 AL021878.2 AL023803.3
AL023806.1 AL023881.1 AL031432.3 AL031665.2 AL034349.1 AL109811.4 AL117378.2 AL118558.3 AL121759.2 AL121790.2 AL121820.2 AL132857.1 AL136172.1 AL137796.1 AL138831.1 AL139099.4 AL139412.1 AL157400.5 AL158152.2 AL161756.1 AL161937.1 AL162171.1 AL353708.1 AL353771.1 AL354919.2
AL355075.4 AL355297.2 AL356019.1 AL356441.1 AL356652.1 AL357314.1 AL358790.1 AL358933.1 AL359258.2 AL359397.1 AL360012.1 AL391069.3 AL392046.1 AL392172.1 AL451085.1 AL513211.1 AL592295.4 AL627171.1 AL691403.2 AL691482.3 ALAS1 ALDH1A2 ALDH7A1 ALG1 ALG10
ALG10B ALG11 ALG13 ALG14 ALKBH2 ALKBH5 ALKBH6 ALKBH7 ALKBH8 ALMS1 AMD1 AMDHD1 AMZ2 ANAPC1 ANAPC15 ANAPC16 ANAPC5 ANAPC7 ANGEL2 ANGPTL6 ANKEF1 ANKFY1 ANKIB1 ANKLE2 ANKMY2
ANKRD11 ANKRD13A ANKRD13C ANKRD13C-DT ANKRD13D ANKRD17 ANKRD24 ANKRD26 ANKRD34A ANKRD37 ANKRD40 ANKRD40CL ANKZF1 ANLN ANO10 ANO6 ANP32B ANP32E ANXA1 ANXA11 ANXA4 AP000347.2 AP000350.5 AP000769.2 AP000781.1
AP001160.3 AP001178.1 AP001267.1 AP001269.4 AP003068.1 AP004609.3 AP005264.1 AP1AR AP1G1 AP2B1 AP2S1 AP3B1 AP4B1 AP4E1 AP5Z1 APAF1 APBA3 APBB2 APC APEX1 APIP APLP2 APOBEC3C APOBEC3D APOL2
APOOL APPBP2 APRT APTR APTX AREL1 ARF4 ARFGEF2 ARGLU1 ARHGAP21 ARHGAP27 ARHGAP32 ARHGAP5 ARHGDIA ARHGEF17 ARHGEF26 ARHGEF26-AS1 ARHGEF37 ARHGEF38 ARHGEF39 ARID3B ARID4B ARIH1 ARL14EP ARL15
ARL16 ARL2BP ARL4A ARL5A ARL6IP1 ARL6IP6 ARMC1 ARMC2 ARMC5 ARMCX5 ARMCX5-GPRASP2 ARMH3 ARPC1A ARPC5L ARTN ASAH1 ASAH2B ASB16-AS1 ASB8 ASCC1 ASCC2 ASCC3 ASF1A ASF1B ASH1L
ASNS ASNSD1 ASPH ASPM ASRGL1 ASTN2 ASXL2 ATAD2 ATAD2B ATAD3A ATAD5 ATF1 ATF2 ATF4 ATF7 ATF7-NPFF ATF7IP ATG14 ATG4C ATG5 ATG9A ATIC ATM ATP10B ATP11C
ATP1A1-AS1 ATP23 ATP2A2 ATP5F1B ATP5IF1 ATP5MC1 ATP5MC3 ATP5MF ATP5MF-PTCD1 ATP5MG ATP5MK ATP5PO ATP6V0A2 ATP6V1A ATP6V1B1-AS1 ATP6V1E1 ATP6V1F ATP7B ATP8A1 ATPAF2 ATPSCKMT ATRN ATRX ATXN1L ATXN2L
ATXN7L1 AUP1 AVPI1 AZIN1 B2M B3GALNT2 B3GAT3 B4GALT3 B4GALT5 B4GAT1 B4GAT1-DT B9D1 BACC1 BAG6 BAHCC1 BAIAP2L2 BANP BARD1 BATF BAX BAZ1A BAZ1A-AS1 BAZ2A BBC3 BBS4
BBS9 BBX BCAP29 BCAS2 BCDIN3D-AS1 BCKDHA BCL2L13 BCL7B BDNF-AS BET1 BFAR BICRAL BLOC1S5 BLOC1S5-TXNDC5 BLOC1S6 BLTP1 BMERB1 BMP4 BMS1 BNIP1 BOD1L1 BORCS7 BPGM BPNT1 BRAP
BRCA1 BRD10 BRD2 BRD8 BRF2 BRI3BP BRK1 BRWD3 BSCL2 BTBD10 BTBD16 BTBD7 BTD BTF3 BTG1 BTG2 BTG2-DT BTN2A1 BTN3A2 BUB1 BUB3 BUD23 BUD31 BX284668.6 BZW1
BZW2 C11orf24 C11orf65 C11orf71 C11orf98 C12orf57 C12orf60 C12orf74 C14orf119 C14orf93 C15orf61 C17orf67 C19orf12 C19orf25 C19orf44 C19orf48P C19orf53 C1D C1GALT1 C1GALT1C1 C1orf105 C1orf122 C1orf226 C1orf50 C1orf52
C1orf74 C1QTNF6 C21orf58 C22orf46P C2CD2L C2CD4A C2orf42 C2orf68 C2orf92 C4orf33 C4orf36 C5orf24 C5orf34 C5orf52 C6orf141 C6orf47 C6orf52 C7orf25 C9orf163 C9orf40 C9orf72 CA11 CAAP1 CABLES1 CACNA2D4
CACUL1 CACYBP CAGE1 CALCOCO1 CALCOCO2 CALM1 CALM2 CALM3 CALR CALR3 CALU CAMK2D CAMKMT CAMTA2 CANX CAPN10 CAPRIN1 CAPZA1 CAPZA2 CARHSP1 CARHSP1-DT CARNMT1 CARS2 CASC3 CASD1
CASK CASP10 CASP2 CASP4 CASP8 CASP8AP2 CATSPERD CBFA2T2 CBFB CBLL1 CBLL1-AS1 CBX1 CBX3 CBX5 CCDC12 CCDC125 CCDC127 CCDC134 CCDC14 CCDC18 CCDC192 CCDC28A CCDC28A-AS1 CCDC32 CCDC38
CCDC51 CCDC61 CCDC7 CCDC77 CCDC87 CCDC88A CCDC9 CCDC93 CCM2 CCNA2 CCNB1IP1 CCNB2 CCND2 CCND3 CCNG2 CCNI CCNJL CCNK CCNL1 CCNT2 CCNYL1 CCPG1 CCS CCSER1 CCT2
CCT3 CCT5 CCT6A CCT7 CCT8 CCZ1P1 CD164 CD27-AS1 CD274 CD68 CD70 CD72 CDADC1 CDC123 CDC25C CDC26 CDC34 CDC37 CDC40 CDC42SE1 CDC50A CDC6 CDC73 CDCA4 CDCA5
CDCA8 CDH1 CDH26 CDH3 CDHR3 CDIPT CDIPTOSP CDK1 CDK11B CDK12 CDK13 CDK5RAP1 CDK7 CDKL1 CDKL3 CDKN1A CDKN1B CDKN2C CDKN2D CDNF CDPF1 CDS2 CDV3 CEACAM5 CEBPB-AS1
CEBPZ CEBPZOS CELSR3 CEMIP2 CEMP1 CENPI CENPK CENPP CENPT CEP152 CEP192 CEP250 CEP350 CEP57 CEP78 CEP85 CEP95 CEP97 CEPT1 CERS5 CETN2 CETN3 CETN3-AS1 CFAP119 CFAP20
CFAP210 CFAP298 CFAP298-TCP10L CFAP410 CFAP418 CFAP53 CFAP57 CFAP69 CFAP70 CFDP1 CGAS CGB7 CHAC1 CHAF1A CHAMP1 CHCHD1 CHCHD10 CHCHD5 CHD2 CHD8 CHEK1 CHM CHMP7 CHORDC1 CHPF2
CHRAC1 CHRNA5 CHST12 CHUK CHURC1 CHURC1-FNTB CIAO2A CIB1 CIC CIDECP1 CINP CIRBP CISD2 CISD3 CITED2 CKAP2 CKAP2-DT CKLF CKLF-CMTM1 CKS1B CKS2 CLASP1 CLASRP CLCN3 CLDN12
CLDN23 CLEC16A CLIC1 CLK1 CLK2 CLK3 CLK4 CLN5 CLNK CLNS1A CLPB CLPTM1 CLPX CLSPN CNBP CNDP2 CNNM4 CNOT1 CNOT11 CNOT12 CNOT3 CNOT6L CNOT8 CNST CNTD1
COA1 COA4 COG8 COIL COL17A1 COMMD10 COMMD4 COP1 COPE COPG1 COPG2 COPS3 COPS6 COPZ1 COQ2 COQ4 COQ8B CORO7 COX10 COX10-DT COX14 COX16 COX5B COX6A1 COX6B1
COX6C COX7B COX7C COX8A COXFA4 CPB2-AS1 CPLANE2 CPNE1 CPS1 CPSF1 CPSF3 CPSF4 CPSF6 CPT2 CRACD CRACR2B CRAMP1 CRAT CRB3 CREBL2 CREBZF CREM CRLS1 CRPPA CSDE1
CSE1L CSE1L-DT CSKMT CSNK1A1 CSNK1G3 CSNK2A1 CSTF2 CSTF2T CSTF3 CSTF3-DT CSTPP1 CTCF CTDSP2 CTDSPL2 CTH CTNNA1 CTNNB1 CTPS2 CTR9 CTSA CTTNBP2NL CUL2 CUL3 CUTA CWC22
CWC25 CWF19L1 CXCL3 CYB561 CYB561A3 CYB561D2 CYB5D2 CYB5R5 CYP2R1 CYP51A1 CYP51A1-AS1 CYSRT1 CYSTM1 CYTH1 DAGLB DALRD3 DANT2 DAXX DAZAP1 DAZAP2 DBF4B DBR1 DBT DCAF10 DCAF12
DCAF16 DCAF17 DCAKD DCDC1 DCLRE1B DCLRE1C DCP1A DCPH1 DCTPP1 DCUN1D4 DDIAS DDIT3 DDOST DDX11 DDX11-AS1 DDX18 DDX19B DDX21 DDX23 DDX25 DDX27 DDX39A DDX39B DDX39B-AS1 DDX41
DDX42 DDX43 DDX47 DDX49 DDX5 DDX50 DDX6 DEDD2 DELE1 DENND3 DENND4A DEPDC4 DERL2 DESI1 DESI2 DFFA DGAT2 DGCR6L DGCR8 DGKA DGKD DGUOK DHDDS DHDH DHFR
DHPS DHRS4-AS1 DHRS7B DHTKD1 DHX15 DHX16 DHX35 DHX38 DHX40 DHX58 DIABLO DIXDC1 DKC1 DLG2 DLGAP1-AS6 DLGAP4 DLL4 DLST DMGDH DNAAF4 DNAAF4-CCPG1 DNAI4 DNAI7 DNAJA2 DNAJA2-DT
DNAJA3 DNAJB1 DNAJB11 DNAJB12 DNAJB5 DNAJB5-DT DNAJC14 DNAJC2 DNAJC24 DNAJC25 DNAJC25-GNG10 DNAJC27 DNAJC27-AS1 DNAJC28 DNAJC30 DNAJC5 DNAL1 DNAL4 DNASE2 DNM1 DNM1L DNMT1 DNTTIP2 DOC2A DOCK7
DOHH DOLK DPAGT1 DPF2 DPH5 DPH5-DT DPH6 DPH6-DT DPM1 DPM2 DPM3 DPY19L4 DPYSL2 DR1 DRAM2 DRC4 DRC9 DRG1 DSCC1 DSE DSG3 DTD1 DTD2 DTWD2 DUS3L
DUSP1 DUSP11 DUSP12 DUSP19 DUSP4 DUSP6 DUT DVL2 DYNC2H1 DYNC2LI1 DYNLRB1 DYNLRB2 DYNLT1 DYNLT2 DYNLT3 E2F3 EBAG9 EBNA1BP2 ECD ECHDC1 EDEM1 EDEM2 EED EEF1A1 EEF1AKMT2
EEF1B2 EEF1E1 EEF2 EFCAB14 EFCAB6 EFCAB6-DT EFHC1 EFNA1 EFNA3 EFNA4 EFNA4-EFNA3 EGLN3 EGR1 EHBP1 EHD1 EHD4 EHHADH EID1 EID2 EIF2AK1 EIF2AK3 EIF2AK3-DT EIF2AK4 EIF2B1 EIF2D
EIF2S2 EIF2S3 EIF3A EIF3E EIF3F EIF3G EIF3H EIF3I EIF3K EIF3M EIF4A1 EIF4A2 EIF4A3 EIF4E EIF4EBP2 EIF4ENIF1 EIF4G1 EIF4G2 EIF5 EIF5A ELAC1 ELAC2 ELF3 ELK1 ELK4
ELL3 ELMOD3 ELOF1 ELP4 EMC1 EMC1-AS1 EMC10 EMC6 EMC9 EME1 EMG1 EMG1-1 EML5 EML6 EMSY EMSY-DT ENC1 ENDOG ENDOV ENKUR ENO1 ENSG00000105793 ENSG00000111780 ENSG00000111850 ENSG00000116957
ENSG00000120341 ENSG00000120709 ENSG00000139323 ENSG00000145979 ENSG00000151327 ENSG00000158169 ENSG00000163156 ENSG00000166848 ENSG00000167774 ENSG00000174840 ENSG00000176700 ENSG00000179362 ENSG00000181222 ENSG00000186854 ENSG00000187534 ENSG00000188002 ENSG00000188185 ENSG00000196741 ENSG00000196951 ENSG00000197099 ENSG00000197912 ENSG00000203546 ENSG00000205464 ENSG00000205622 ENSG00000206828
ENSG00000213160 ENSG00000213594 ENSG00000213904 ENSG00000214826 ENSG00000215006 ENSG00000215067 ENSG00000215154 ENSG00000222448 ENSG00000223473 ENSG00000223508 ENSG00000223635 ENSG00000223745 ENSG00000224093 ENSG00000224616 ENSG00000224647 ENSG00000224897 ENSG00000225727 ENSG00000225760 ENSG00000226330 ENSG00000226419 ENSG00000226580 ENSG00000226803 ENSG00000226853 ENSG00000226856 ENSG00000227036
ENSG00000227038 ENSG00000227492 ENSG00000227540 ENSG00000227671 ENSG00000228015 ENSG00000228265 ENSG00000228274 ENSG00000228293 ENSG00000228350 ENSG00000228782 ENSG00000229155 ENSG00000229388 ENSG00000229862 ENSG00000229989 ENSG00000230185 ENSG00000230955 ENSG00000231154 ENSG00000231188 ENSG00000231802 ENSG00000232098 ENSG00000232445 ENSG00000233396 ENSG00000233483 ENSG00000234509 ENSG00000234678
ENSG00000234816 ENSG00000235354 ENSG00000235944 ENSG00000236008 ENSG00000236021 ENSG00000236514 ENSG00000237021 ENSG00000237945 ENSG00000238123 ENSG00000238287 ENSG00000240050 ENSG00000242337 ENSG00000244573 ENSG00000244879 ENSG00000245281 ENSG00000245322 ENSG00000245552 ENSG00000245750 ENSG00000245904 ENSG00000246263 ENSG00000247199 ENSG00000247735 ENSG00000248101 ENSG00000248275 ENSG00000248668
ENSG00000248693 ENSG00000249262 ENSG00000249898 ENSG00000250222 ENSG00000250522 ENSG00000250938 ENSG00000251209 ENSG00000253320 ENSG00000253552 ENSG00000253582 ENSG00000253603 ENSG00000253695 ENSG00000254635 ENSG00000254791 ENSG00000255104 ENSG00000255198 ENSG00000255254 ENSG00000255432 ENSG00000255513 ENSG00000255663 ENSG00000255966 ENSG00000255992 ENSG00000256100 ENSG00000256164 ENSG00000256206
ENSG00000256377 ENSG00000256407 ENSG00000256643 ENSG00000256646 ENSG00000256742 ENSG00000256861 ENSG00000256966 ENSG00000256982 ENSG00000257052 ENSG00000257155 ENSG00000257252 ENSG00000257355 ENSG00000257379 ENSG00000257433 ENSG00000257800 ENSG00000257951 ENSG00000258017 ENSG00000258101 ENSG00000258539 ENSG00000258674 ENSG00000258677 ENSG00000258704 ENSG00000258728 ENSG00000258790 ENSG00000258957
ENSG00000258999 ENSG00000259242 ENSG00000259316 ENSG00000259349 ENSG00000259498 ENSG00000259595 ENSG00000259788 ENSG00000259827 ENSG00000259867 ENSG00000260101 ENSG00000260170 ENSG00000260302 ENSG00000260342 ENSG00000260352 ENSG00000260404 ENSG00000260430 ENSG00000260519 ENSG00000260537 ENSG00000260572 ENSG00000260735 ENSG00000260774 ENSG00000260778 ENSG00000260924 ENSG00000261029 ENSG00000261067
ENSG00000261242 ENSG00000261431 ENSG00000261485 ENSG00000261575 ENSG00000261717 ENSG00000262481 ENSG00000262583 ENSG00000263307 ENSG00000264187 ENSG00000264772 ENSG00000264920 ENSG00000265257 ENSG00000265818 ENSG00000266824 ENSG00000266929 ENSG00000266969 ENSG00000267140 ENSG00000267228 ENSG00000267278 ENSG00000267321 ENSG00000267334 ENSG00000267360 ENSG00000267699 ENSG00000267740 ENSG00000267881
ENSG00000268186 ENSG00000268744 ENSG00000268750 ENSG00000268790 ENSG00000268858 ENSG00000268879 ENSG00000268889 ENSG00000269646 ENSG00000269968 ENSG00000270177 ENSG00000270269 ENSG00000270316 ENSG00000270607 ENSG00000271002 ENSG00000271099 ENSG00000271220 ENSG00000271538 ENSG00000271741 ENSG00000271918 ENSG00000272104 ENSG00000272146 ENSG00000272195 ENSG00000272205 ENSG00000272277 ENSG00000272459
ENSG00000272525 ENSG00000272617 ENSG00000272657 ENSG00000272663 ENSG00000272677 ENSG00000272734 ENSG00000272752 ENSG00000272762 ENSG00000272772 ENSG00000272801 ENSG00000272888 ENSG00000272896 ENSG00000273062 ENSG00000273155 ENSG00000273340 ENSG00000273345 ENSG00000273433 ENSG00000273654 ENSG00000273674 ENSG00000273734 ENSG00000273961 ENSG00000274259 ENSG00000274760 ENSG00000275294 ENSG00000276496
ENSG00000276805 ENSG00000277035 ENSG00000277072 ENSG00000277108 ENSG00000277502 ENSG00000277602 ENSG00000277782 ENSG00000277922 ENSG00000278050 ENSG00000278144 ENSG00000278217 ENSG00000278334 ENSG00000278773 ENSG00000279086 ENSG00000279114 ENSG00000279259 ENSG00000279602 ENSG00000279799 ENSG00000279840 ENSG00000279865 ENSG00000280161 ENSG00000280186 ENSG00000280277 ENSG00000280367 ENSG00000280426
ENSG00000280440 ENSG00000280734 ENSG00000281010 ENSG00000281311 ENSG00000281501 ENSG00000282682 ENSG00000283189 ENSG00000283208 ENSG00000283299 ENSG00000283580 ENSG00000283590 ENTR1 ENY2 EPB41L1 EPB41L4B EPC1 EPC1-AS1 EPDR1 EPM2A EPM2AIP1 EPRS1 EPS15L1 ERAL1 ERAP1 ERBB2
ERCC1 ERCC3 ERCC5 ERCC6L ERCC8 ERG28 ERI2 ERLEC1 ERLIN1 ERMARD ERP29 ESCO1 ESF1 ESR2 ESRRA ESS2 ESYT1 ETFBKMT ETFRF1 ETV4 ETV5 ETV6 EVI5 EWSAT1 EXD2
EXO5 EXOC4 EXOC5 EXOC7 EXOC8 EXOSC10 EXOSC2 EXOSC3 EXOSC5 EXPH5 EXTL2 EYA3 EZH1 EZR F12 F2RL1 FAAP100 FADD FADS1 FADS2 FAF1 FAF2 FAIM FALEC FAM117A
FAM131A FAM133B FAM135A FAM13A FAM149B1 FAM151B-DT FAM161A FAM162A FAM174A FAM174A-DT FAM185A FAM193B FAM204A FAM219B FAM220A FAM222B FAM228B FAM229B FAM32A FAM3A FAM47E FAM76B FAM81A FAM86HP FAN1
FANCA FANCB FANCD2 FARSA FASTK FASTKD1 FASTKD4 FAU FAUP4 FBF1 FBL FBLIM1 FBXL12 FBXL17 FBXL18 FBXL19 FBXL5 FBXL9P FBXO22 FBXO24 FBXO28 FBXO38 FBXO4 FBXO42 FBXO45
FBXO7 FBXO8 FBXO9 FBXW11 FBXW7 FBXW8 FBXW9 FCF1 FCSK FDFT1 FDXR FEM1B FER FERMT2 FERRY3 FGFR4 FGGY FHIP1A FHIP1A-DT FHIP1B FHIT FIBP FICD FIGNL1 FIRRM
FIS1 FKBP11 FKBP2 FKBP7 FKBPL FKTN FKTN-AS1 FLCN FLJ30679 FLNC-AS1 FLVCR1 FLVCR1-DT FNBP4 FNDC3A FNTA FNTB FO704657.1 FOS FOSL2 FOXA2 FOXD1 FOXJ3 FOXM1 FOXN2 FOXO4
FOXP2 FOXRED2 FRG1HP FRK FRMD5 FRRS1 FRS2 FRYL FTSJ3 FTX FUBP3 FUNDC2 FUS FUZ FXN FXR1 FXR2 FXYD3 FYRD1 FZD4 FZD4-DT FZD5 FZD9 FZR1 G3BP1
G3BP2 GABARAPL1 GABPB1 GABPB2 GADD45A GADD45B GADD45GIP1 GALK2 GALNS GALNT11 GALT GAN GANAB GAPDH GAPVD1 GARIN5A GAS5 GATAD2B GATM GBA1LP GCA GCHFR GCNT3 GCSH GDF5
GDF9 GEMIN2 GEMIN5 GEMIN6 GET1 GET3 GFI1 GFOD2 GGCT GGCX GGPS1 GHDC GHITM GID4 GID8 GIHCG GIN1 GINS1 GINS4 GIRGL GIT2 GK GLB1 GLI1 GLMN
GLMP GLOD4 GLRX5 GLS GLUD1P2 GLUL GMCL1 GMEB1 GMPPA GNA11 GNA12 GNAI3 GNB1L GNG5 GNL2 GNL3 GNPDA2 GNS GOLGA1 GOLGA2 GOLGA3 GOLGA5 GOLGB1 GOLIM4 GOLT1B
GON7 GORASP1 GORASP2 GOSR1 GPATCH2 GPATCH3 GPATCH4 GPATCH8 GPBP1 GPBP1L1 GPHRA GPN2 GPNMB GPR107 GPR137C GPR155 GPR160 GPR176 GPR35 GPRC5D-AS1 GPSM3 GPX4 GRAMD2B GRHL2 GRHL2-DT
GRIPAP1 GRK6 GRN GRPEL1 GRPEL2 GSPT1 GSTCD GSTK1 GSTO2 GTF2A1 GTF2B GTF2H1 GTF2H3 GTF2H4 GTF2H5 GTF2IRD1P1 GTF3A GTF3C1 GTF3C2 GTF3C2-AS2 GTF3C3 GTF3C6 GTPBP2 GTSE1 GTSE1-DT
GUCD1 GUK1 GULP1 GUSBP11 GVQW3 GXYLT1 GZF1 H1-10 H1-2 H1-3 H1-4 H1-5 H2AC10P H2AC11 H2AC12 H2AC15 H2AC16 H2AC4 H2AC6 H2AX H2AZ1 H2AZ2 H2AZ2-DT H2BC10 H2BC11
H2BC12 H2BC15 H2BC16P H2BC18 H2BC3 H2BC4 H2BC5 H2BC9 H3-3B H3C1 H3C10 H3C11 H3C4 H3C6 H3C7 H4C1 H4C12 H4C13 H4C16 H4C2 H4C3 H4C4 HACD1 HACD2 HACD3
HACE1 HACL1 HADHA HADHB HAND1 HAPSTR1 HAT1 HAUS2 HAUS5 HAUS5-DT HAUS8 HAVCR1 HAVCR2 HAX1 HBS1L HCFC1 HCG15 HCG9 HDAC4 HDAC4-AS1 HDHD2 HDLBP HEATR1 HEATR5A HEATR5A-DT
HECTD1 HECTD3 HECTD4 HECW2-AS1 HEG1 HELB HEMK2 HERC3 HERC4 HERPUD2 HERPUD2-AS1 HES1 HEXIM1 HGH1 HGS HIBADH HIGD2B HINFP HINT1 HINT3 HIPK3 HIRIP3 HIST1H3B HIST1H3C HLA-F-AS1
HMBOX1 HMBS HMGB3P22 HMGCL HMGCS1 HMGN2 HMGXB3 HMOX2 HNF1A-AS1 HNF4G HNMT HNRNPA0 HNRNPA1 HNRNPA2B1 HNRNPA3 HNRNPC HNRNPD HNRNPDL HNRNPF HNRNPH1 HNRNPH3 HNRNPL HNRNPM HNRNPUL2 HNRNPUL2-BSCL2
HOMER1 HOXA-AS3 HOXA11 HOXA11-AS HOXA3 HOXB-AS3 HOXB3 HOXC-AS2 HPS5 HRK HS1BP3 HS2ST1 HSD17B10 HSD17B11 HSD17B12 HSD17B6 HSDL2 HSF2 HSH2D HSP90AA1 HSP90AB1 HSP90B1 HSPA13 HSPA14 HSPA1B
HSPA2 HSPA2-AS1 HSPA8 HSPA9 HSPB1 HSPBP1 HSPH1 HTD2 HTRA2 HUWE1 HYAL3 HYCC1 HYCC2 HYI IBA57 IBA57-DT ID1 IDE IDH1 IDH3A IDH3B IDH3G IER2 IER3 IER3IP1
IER5 IER5L IFI30 IFIH1 IFITM3 IFNAR1 IFRD1 IFRD2 IFT140 IFT27 IFT46 IFT70A IFT80 IFTAP IGF2BP3 IGFL4 IGHMBP2 IK IKBIP IKZF4 IL17RA IL23A IL33 IL5 IL6ST
IL6ST-DT ILF2 IMMP1L IMMT IMP3 IMPA1 INAFM1 INAVA INCENP ING1 INKA2 INKA2-AS1 INO80 INO80B INO80B-WBP1 INO80C INO80D INO80E INPPL1 INTS12 INTS14 INTS6 INTS6-AS1 INTS9 INTU
IP6K1 IP6K2 IPO7 IPPK IQANK1 IQCC IQCH-AS1 IRAK4 IREB2 IRF2BP1 IRF6 ISCA2 ISOC2 IST1 ISY1 ISY1-RAB43 ITGA3 ITGAE ITGB1BP1 ITGB5 ITK ITPA ITPKA ITPR3 ITPRID2
JKAMP JMY JOSD2 JPT1 JSRP1 JUN JUNB KANK1 KANSL1 KANSL2 KANSL3 KANTR KARS1 KASH5 KAT7 KAT8 KATNA1 KATNB1 KATNIP KBTBD6 KBTBD6-DT KCNAB2 KCNG3 KCNK5 KCNQ1OT1
KCTD10 KCTD13 KCTD14 KCTD20 KCTD7 KDF1 KDM1A KDM2A KDM2B KDM4A KDM4C KDM5A KDM5C KDM5D KHDC1 KHDC4 KIAA1143 KIAA1191 KIAA1958 KIF11 KIF15 KIF16B KIF18B KIF23 KIF23-AS1
KIF27 KIF3A KIFBP KIN KIZ KLC4 KLF6 KLHDC2 KLHL21 KLHL22 KLHL24 KLHL27 KLHL28 KLHL8 KLRG1 KMT5A KNL1 KNTC1 KPNA2 KPNA5 KPNB1 KRABD4 KRABD5 KREMEN2 KRIT1
